Disease: Ichthyosis Follicularis, Atrichia, and Photophobia Syndrome 2
Species: Homo sapiens
Database: Rat Genome Database disease ontology annotations
Identifier: DOID:9004587
Synonyms: follicular ichthyosis, atrichia, and photophobia syndrome 2; follicular ichthyosis with atrichia and photophobia syndrome 2; IFAP2; IFAP syndrome 2
Parent terms: is a IFAP Syndrome
Evidence codes: IAGP association of genotype and phenotype

Genes annotated directly (1):
- SREBF1 (sterol regulatory element binding transcription factor 1): IAGP from ClinVar; IAGP from OMIM; IAGP from ClinVar PMID:25741868
